Disease: microphthalmia with limb anomalies
Species: Mus musculus
Database: Rat Genome Database disease ontology annotations
Description: A syndrome that is characterized by autosomal recessive inheritance of bilateral or unilateral clinical anophthalmia or microphthalmia and synostosis, syndactyly, oligodactyly and/or polydactyly that has material basis in homozygous mutation in the SMOC1 gene on chromosome 14q24.
Identifier: DOID:0060861
Synonyms: anophthalmia-syndactyly; anophthalmia-syndactyly syndrome; anophthalmia Waardenburg syndrome; Anophthalmos-syndactyly; anophthalmos with limb anomalies; MLA
Parent terms: is a autosomal recessive disease; is a Waardenburg syndrome
Evidence codes: IAGP association of genotype and phenotype; ISO sequence orthology

Genes annotated directly (1):
- Smoc1 (SPARC related modular calcium binding 1): IAGP from MouseDO; ISO from CTD; ISO from OMIM; 1 more
